Organism: Drosophila melanogaster
Source: Alliance of Genome Resources disease annotations
Evidence codes: IEA electronic annotation

Associated genes (1):
- mmd (mind-meld): implicated via orthology, IEA based on ADAM22 (Hsa)

Disease: developmental and epileptic encephalopathy 61
A developmental and epileptic encephalopathy that has material basis in homozygous or compound heterozygous mutation in the ADAM22 gene on chromosome 7q21.
Identifier: DOID:0080434
Synonyms: ADAM22-RELATED CONDITION; DEE61; early infantile epileptic encephalopathy 61; EIEE61
Parent terms: is a early infantile epileptic encephalopathy; is a autosomal recessive disease; is a developmental and epileptic encephalopathy
